astral microtubule
Homo sapiens, Harmonizome dataset COMPARTMENTS Text-mining Protein Localization Evidence Scores

Any of the spindle microtubules that radiate in all directions from the spindle poles and are thought to contribute to the forces that separate the poles and position them in relation to the rest of the cell. (Gene Ontology, GO_0000235)

Set type: cellular component
Association: protein-cellular component associations from automated text-mining of biomedical literature
Measurement: association by text-mining

Genes (83):
NUMA1, DCTN1, KIF18B, MISP, CCP110, SPAG8, KIF23, TUBA1A, ANLN, CLASP1, AMT, FIGN, DYNC1H1, MAP4, RAN, PARD6A, DCTN2, AURKB, CIB3, PCNT, DNAH12, DNAH14, PRC1, DNAH5, KIF11,
KIF13B, INSC, RUVBL1, DNAH9, PAFAH1B1, SPAG5, MARK2, MAP2, SF3A2, CLIP1, MAPT, CCDC62, FMN2, CRMP1, CDK1, GOLGA4, ARL2, DLGAP5, APC, PAK2, PAK4, PLK1, VPS72, NUF2, CNOT1,
ECT2, NDRG1, CAMKK2, MYO10, KIF2C, GPR176, SUCLG2, CDC42, SUN1, WAPL, NIN, TXNDC9, ARHGEF7, SEPTIN5, FMN1, RGPD3, UBE2D2, RPS6KA1, TMOD4, TUBGCP3, DYNLT1, CYLD, LIMK1, STMN1, CNTLN,
AFDN, CCNB1, RANBP2, KIF5B, NUMB, VHL, PLEK, DYNLL1
